positive regulation of integrin activation
Bos taurus, Gene Ontology annotations

Any process that activates or increases the frequency, rate, or extent of integrin activation.

Identifier: GO:0033625
Synonyms: positive regulation of integrin complex activation
Parent terms: is a positive regulation of protein-containing complex assembly; is a regulation of integrin activation
Regulates: positively regulates integrin activation
Aspect: biological process
Evidence codes: IEA electronic annotation

Genes annotated directly: involved in, IEA (6):
- RAP1B (RAP1B, member of RAS oncogene family)
- SKAP1 (src kinase associated phosphoprotein 1)
- PIEZO1 (piezo type mechanosensitive ion channel component 1)
- FERMT1 (FERM domain containing kindlin 1)
- PLEK (pleckstrin)
- RASIP1 (Ras interacting protein 1)
